# combined oxidative phosphorylation deficiency 16

Organism: Homo sapiens
Source: Alliance of Genome Resources disease annotations
Evidence codes: IAGP association of genotype and phenotype; IEA electronic annotation

A combined oxidative phosphorylation deficiency that has material basis in homozygous or compound heterozygous mutation in the MRPL44 gene on chromosome 2q36.1.

Associated genes (1):
- MRPL44 (mitochondrial ribosomal protein L44): implicated via orthology, IEA based on MRPL3 (Sce) | implicated, IAGP

Identifier: DOID:0111469
Synonyms: COXPD16; infantile hypertrophic cardiomyopathy due to MRPL44 deficiency
Parent terms: is a autosomal recessive disease; is a combined oxidative phosphorylation deficiency
